# ZNF761 human tf ARCHS4 coexpression

Organism: Homo sapiens
Source: Enrichr library ARCHS4 TFs Coexp
Set type: genes whose expression correlates most with the named gene across public RNA-seq samples
Resource: http://amp.pharm.mssm.edu/archs4

Genes (299):
ABCA1 AC092570.3 AC096775.2 ACAA2 ACKR2 ACOT11 ACP4 ACSM3 ADCY10 ADNP AEBP2 AFP AGO1 AK4 AKR1D1 AL365202.1 ALDH6A1 ANKRD10 ANKRD6 APOA1 APOA2 APOA4 APOL4 ARID1B ARID2
ARSL ATAD2B ATP5PBP1 ATPAF2 B3GALNT1P1 B4GALT4 BAG4 BARD1 BEAN1 BMS1P4 BNIP3P18 BPIFA2 C12orf56 C6orf62 CA5BP1 CAMKMT CAPN12 CCDC163 CCDC174 CCDC42 CD200R1L CDC123 CDCA4P1 CDK7 CECR7
CEP192 CFAP68 CLTRN CRB3 CRYBB2P1 CSGALNACT1 CSNK1A1 CTC-260E6.9 CTC-455F18.3 CTD-2026D20.3 CTD-2224J9.8 CTD-2265D6.2 CTD-2311M21.2 CTD-2353N24.1 CTD-2561J22.2 CTSV DCUN1D1 DENND2C DEPDC7 DNAJC2 DNAJC3 DPY19L2P4 DUTP1 EEF1B2P5 EIF2S3
EIF3EP1 EIF4E ENPP7P11 ERG ESF1 ESRP1 EXOSC5 F10 FAM151A FAM163A FMO1 FSAF1 FTLP14 GABPB2 GCHFR GINS3 GJA9 GNL2 GNRH2 GOLGA2P8 GOLGA4 GRHL1 GRHL2 GTF2IP7 HACD3
HAPSTR1 HIGD1A HNF1B HOOK2 HOXA3 HYKK IDH1 INMT INSL6 INTS6 KLB KLK2 KLKP1 KRABD5 LCLAT1 LCT LNX1 LONRF1 LRIT3 LSM12 MECOM MED23 MED28 METTL15 MITD1
MTCO2P27 MTND4P10 NAPG NGDN NKX3-1 NME8 NOP56P3 NPAP1 NPM1P52 NR6A1 OCLN OFD1 OR7D2 OSTC OTUD3 P4HA1 PAN3 PARPBP PBOV1 PDHA1 PEBP1P3 PFN1P4 PFN4 PGLYRP2 PGM3
PHACTR2 PHAX PHIP PIGBOS1 PIGP PLA2G12B PNPT1 POLR3E PPP1CB PPP1R2P6 PPP6R3 PRDX3 PRR13P2 PSMA3 PSMC6 PTPN13 PUS10 RAD52 RAD54L2 RAMAC RANBP17 RAP2B RFESD RGN RHPN2
RNASE4 RP1-168P16.3 RP1-319M7.2 RP11-1365D11.1 RP11-139K1.2 RP11-15E18.5 RP11-16E23.4 RP11-184J23.2 RP11-203I2.2 RP11-206F17.2 RP11-284B18.3 RP11-288H12.3 RP11-2C24.5 RP11-307A17.2 RP11-345K20.2 RP11-381O7.3 RP11-386I23.1 RP11-407N17.3 RP11-407P15.1 RP11-520B13.8 RP11-611O2.3 RP11-627K11.3 RP11-638I8.1 RP11-697E2.9 RP11-708L7.9
RP11-739N20.3 RP11-802O23.4 RP11-903H12.5 RP11-93M12.1 RP13-726E6.2 RP4-665N4.4 RP5-1059H15.1 RP5-1147A1.1 RPL17P22 RPL26P3 RPL32P26 RPL36P2 RPL7P52 RPL9P30 RPS12P26 RPS4XP18 RYK S100PBP SACK1F SALL4 SAR1A SC5D SCAF11 SEC31A SEMA4B
SF3A3 SHANK2 SIM2 SLC2A3 SLC30A10 SLC30A7 SLC5A5 SMAD2 SNTG2 SNX18P8 SNX18P9 SPATA9 SPTLC3 STAG3L2 STAG3L3 STRN3 SULT1A2 SYAP1 SYT15 TBL1XR1 TCERG1 TFPI THAP12P9 THUMPD3 TIMM8BP2
TM4SF18 TMEM220 TMEM225 TMEM39A TMEM41B TMPRSS11CP TMPRSS2 TOR1AIP2 TPM3P9 TRIM33 TRIP4 TRMT61B TRPM8 TTLL13 UBE2W UGT2B11 UNC93A USP30 VSIG10 VTN WDR53 WNK3 WNT9B YPEL5P2 ZFP42
ZFX ZNF160 ZNF195 ZNF224 ZNF326 ZNF432 ZNF480 ZNF486 ZNF512 ZNF525 ZNF552 ZNF571 ZNF577 ZNF611 ZNF614 ZNF649 ZNF674 ZNF701 ZNF714 ZNF773 ZNF813 ZNF814 ZNF826P ZNF90
